PARP1
Homo sapiens, miEAA, NPInter mature

microRNAs (117):
hsa-miR-100-3p hsa-miR-103a-2-5p hsa-miR-106a-3p hsa-miR-106b-3p hsa-miR-107 hsa-miR-1197 hsa-miR-1225-3p hsa-miR-1236-3p hsa-miR-1252-5p hsa-miR-125b-5p hsa-miR-1302 hsa-miR-1303 hsa-miR-130a-3p hsa-miR-130b-3p hsa-miR-132-3p hsa-miR-1323 hsa-miR-148a-3p hsa-miR-148b-3p hsa-miR-149-3p hsa-miR-152-3p hsa-miR-16-1-3p hsa-miR-17-3p hsa-miR-181a-3p hsa-miR-186-3p hsa-miR-188-3p
hsa-miR-193b-3p hsa-miR-196a-3p hsa-miR-197-3p hsa-miR-19a-3p hsa-miR-19b-1-5p hsa-miR-208a-3p hsa-miR-208b-3p hsa-miR-20a-3p hsa-miR-20b-3p hsa-miR-2110 hsa-miR-212-5p hsa-miR-216b-5p hsa-miR-221-3p hsa-miR-223-3p hsa-miR-224-5p hsa-miR-2276-3p hsa-miR-298 hsa-miR-301a-3p hsa-miR-301b-3p hsa-miR-302a-3p hsa-miR-302b-3p hsa-miR-302c-3p hsa-miR-302d-3p hsa-miR-302e hsa-miR-30b-3p
hsa-miR-31-3p hsa-miR-3117-3p hsa-miR-3128 hsa-miR-3133 hsa-miR-3138 hsa-miR-3144-3p hsa-miR-3163 hsa-miR-3166 hsa-miR-3179 hsa-miR-3184-3p hsa-miR-3190-5p hsa-miR-3191-3p hsa-miR-323a-3p hsa-miR-329-3p hsa-miR-339-5p hsa-miR-346 hsa-miR-362-5p hsa-miR-363-3p hsa-miR-365a-3p hsa-miR-372-3p hsa-miR-373-3p hsa-miR-423-5p hsa-miR-4254 hsa-miR-4263 hsa-miR-4292
hsa-miR-4295 hsa-miR-4298 hsa-miR-4328 hsa-miR-454-3p hsa-miR-489-3p hsa-miR-490-3p hsa-miR-494-3p hsa-miR-500a-3p hsa-miR-500b-5p hsa-miR-501-3p hsa-miR-519a-3p hsa-miR-519b-3p hsa-miR-519c-3p hsa-miR-519d-3p hsa-miR-520a-3p hsa-miR-520b-3p hsa-miR-520c-3p hsa-miR-520d-3p hsa-miR-520e-3p hsa-miR-526b-3p hsa-miR-539-5p hsa-miR-542-3p hsa-miR-548a-3p hsa-miR-548c-3p hsa-miR-548e-3p
hsa-miR-548f-3p hsa-miR-548o-3p hsa-miR-548u hsa-miR-548x-3p hsa-miR-551b-3p hsa-miR-571 hsa-miR-577 hsa-miR-587 hsa-miR-613 hsa-miR-615-3p hsa-miR-7-1-3p hsa-miR-7-2-3p hsa-miR-766-3p hsa-miR-874-3p hsa-miR-876-3p hsa-miR-9-3p hsa-miR-93-3p
